isoleucyl-tRNA aminoacylation (GO:0006428)
Homo sapiens, miEAA, GO Annotations indirect mature

microRNAs (20):
hsa-let-7a-5p, hsa-let-7b-5p, hsa-miR-100-5p, hsa-miR-16-5p, hsa-miR-193a-5p, hsa-miR-196b-5p, hsa-miR-197-3p, hsa-miR-222-3p, hsa-miR-331-3p, hsa-miR-412-3p, hsa-miR-424-5p, hsa-miR-493-3p, hsa-miR-615-3p, hsa-miR-652-3p, hsa-miR-6740-5p, hsa-miR-6758-3p, hsa-miR-892c-5p, hsa-miR-92a-3p, hsa-miR-92b-3p, hsa-miR-96-5p
